FAM170B-AS1
Homo sapiens, miEAA, NPInter mature

microRNAs (4):
- hsa-miR-491-3p
- hsa-miR-4782-5p
- hsa-miR-7-2-3p
- hsa-miR-219a-5p
